# vesicle-mediated transport

Organism: Saccharomyces cerevisiae S288C
Source: Gene Ontology annotations
Aspect: biological process
Evidence codes: IBA biological aspect of ancestor; IC inferred by curator; IDA direct assay; IEA electronic annotation; IGI genetic interaction; IMP mutant phenotype; IPI physical interaction; ISA sequence alignment; NAS non-traceable author statement

A cellular transport process in which transported substances are moved in membrane-bounded vesicles; transported substances are enclosed in the vesicle lumen or located in the vesicle membrane. The process begins with a step that directs a substance to the forming vesicle, and includes vesicle budding and coating. Vesicles are then targeted to, and fuse with, an acceptor membrane.

Genes annotated directly (38):
- TVP38 (Tvp38p): involved in, IGI with RIC1 PMID:17178117; IGI with YPT6 PMID:17178117; IBA
- TVP15 (Tvp15p): involved in, IGI with RIC1 PMID:17178117; IGI with YPT6 PMID:17178117; IBA
- IRC6 (Irc6p): involved in, IGI with CHC1 PMID:22993212; IPI with YPT31 PMID:22993212; IPI with APL2 PMID:22993212; IPI with APL1 PMID:22993212; 2 more
- APL1 (Apl1p): involved in, IC PMID:22190733; IEA
- GDI1 (Gdi1p): involved in, IMP PMID:8157010; IBA
- TVP23 (Tvp23p): involved in, IGI with RIC1 PMID:17178117; IGI with YPT6 PMID:17178117; IBA
- GYP1 (GTPase-activating protein GYP1): involved in, IDA PMID:11118206
- GMH1 (Gmh1p): involved in, IPI with GEA2 PMID:12808035; IPI with GEA1 PMID:12808035
- TVP18 (Tvp18p): involved in, IGI with RIC1 PMID:17178117; IGI with YPT6 PMID:17178117; IBA
- ELO2 (fatty acid elongase ELO2): involved in, IMP PMID:9832547
- YPT31 (Rab family GTPase YPT31): involved in, IMP PMID:9151665
- YCK3 (casein kinase YCK3): involved in, IMP PMID:19116312
- YOP1 (Yop1p): involved in, IMP PMID:11278413; IMP PMID:12427979
- IMH1 (Imh1p): involved in, IMP PMID:9880327
- RVS167 (amphiphysin): involved in, IPI with GYL1 PMID:15802519
- DDI1 (Ddi1p): involved in, IMP PMID:10330187
- GYP7 (GTPase-activating protein GYP7): involved in, IDA PMID:11118206
- VPS41 (Vps41p): involved in, IMP PMID:12730205; IEA
- SED5 (t-SNARE syntaxin): involved in, NAS PMID:11994317; IEA
- GYP8 (GTPase-activating protein GYP8): involved in, IMP PMID:12189143; IEA
- SSH4 (Ssh4p): involved in, IGI with SHR3 PMID:17287526
- LTE1 (mitotic regulator LTE1): involved in, IGI with VPS21 PMID:17121813
- RCR2 (Rcr2p): involved in, IGI with SHR3 PMID:17287526; IBA
- ERP3 (Erp3p): involved in, ISA PMID:10359606
- MLC1 (Mlc1p): involved in, IMP PMID:12456647
- SLY1 (syntaxin-binding protein): involved in, NAS PMID:11994317; IEA
- GYP5 (GTPase-activating protein GYP5): involved in, IMP PMID:12189143
- SEC39 (Sec39p): involved in, IMP PMID:15242642
- ERP5 (Erp5p): involved in, ISA PMID:10359606
- RCR1 (Rcr1p): involved in, IGI with SHR3 PMID:17287526; IBA
- ARL1 (Arf family GTPase ARL1): involved in, IMP PMID:11840166; IBA
- YIP1 (transporter YIP1): involved in, IMP PMID:9724632
- NYV1 (Nyv1p): involved in, IMP PMID:12730205; IEA
- VAM6 (Vam6p): involved in, IMP PMID:12730205; IEA; IBA
- MYO2 (myosin 2): involved in, IMP PMID:2016335
- YPT32 (Rab family GTPase YPT32): involved in, IMP PMID:9151665
- YPT7 (Rab family GTPase YPT7): involved in, IDA PMID:9015302
- SYT1 (Arf family guanine nucleotide exchange factor SYT1): involved in, IMP PMID:10430582

Genes annotated directly: involved in, IEA (55):
- APL2 (Apl2p)
- APL3 (Apl3p)
- APL4 (AP-1 complex subunit gamma)
- APL5 (Apl5p)
- APL6 (AP-3 complex subunit beta)
- APM1 (Apm1p)
- APM2 (Apm2p)
- APM3 (Apm3p)
- APM4 (Apm4p)
- ARC35 (Arc35p)
- BET1 (Bet1p)
- BET5 (TRAPP subunit BET5)
- BOS1 (Bos1p)
- CHC1 (clathrin heavy chain)
- CLC1 (clathrin light chain CLC1)
- COP1 (coatomer subunit alpha)
- CSS1 (Css1p)
- EFM4 (Efm4p)
- ENT3 (Ent3p)
- ERV14 (cornichon family protein)
- ERV15 (Erv15p)
- GGA1 (ubiquitin-binding protein)
- GGA2 (phosphatidylinositol 4-phosphate-binding protein)
- GOT1 (Got1p)
- MON1 (guanine nucleotide exchange factor MON1)
- PEP1 (type I sorting receptor)
- PEP12 (SNAP receptor PEP12)
- PEP3 (tethering complex subunit PEP3)
- PEP5 (tethering complex subunit PEP5)
- SEC21 (coatomer subunit gamma)
- SEC26 (coatomer subunit beta)
- SEC27 (coatomer subunit beta')
- SEC9 (Sec9p)
- SFT1 (Sft1p)
- SFT2 (Sft2p)
- SLA1 (cytoskeletal protein-binding protein SLA1)
- SNC1 (SNAP receptor SNC1)
- SNC2 (SNAP receptor SNC2)
- SPO20 (Spo20p)
- SSO1 (syntaxin)
- SSO2 (syntaxin)
- TLG1 (Tlg1p)
- TLG2 (t-SNARE syntaxin TLG2)
- TRS23 (TRAPP subunit TRS23)
- UFE1 (Ufe1p)
- USO1 (Uso1p)
- VAM3 (SNAP receptor VAM3)
- VAM7 (Vam7p)
- VPS8 (CORVET complex membrane-binding subunit VPS8)
- VPS9 (guanine nucleotide exchange factor VPS9)
- VTI1 (v-SNARE protein VTI1)
- YIP5 (Yip5p)
- YKT6 (palmitoyltransferase YKT6)
- YNR065C (uncharacterized protein)
- YPT52 (Rab family GTPase YPT52)

Genes annotated directly: involved in, IBA (7):
- ARF1 (Arf family GTPase ARF1)
- ARF2 (Arf family GTPase ARF2)
- ARF3 (Arf family GTPase ARF3)
- BOI1 (Boi1p)
- BOI2 (Boi2p)
- MRS6 (GTPase-activating protein MRS6)
- STP22 (ubiquitin-binding ESCRT-I subunit protein STP22)

Genes annotated directly: involved in, IEA; IBA (8):
APS1, APS2, APS3, CCZ1, SEC1, VPS3, VPS33, VPS45

Complexes and other annotated entities (4):
- Peroxisomal PEX7-PEX18 receptor complex: involved in, IEA
- Peroxisomal PEX7-PEX21 receptor complex: involved in, IEA
- Polarisome: involved in, IMP PMID:16166638
- SED5-SLY1 SNARE chaperone complex: involved in, NAS PMID:11994317

Further genes annotated to more specific terms (258):
EXO84, VPS24, IST1, EDE1, COG7, RET3, VPS1, SAC1, VPS5, COS6, GRH1, DOP1, VPS28, PKH2, GET1, RRT2, COS7, YIP4, VPS51, VPS53, CMD1, BST1, SAR1, TRX2, ECM9,
DNF3, EXP1, SLM1, SHR3, GEA2, SEC3, ATG8, MSB4, SEC17, RGP1, YPT53, COF1, COY1, VTH1, SEC8, SNA4, COS1, ERP1, SRO77, CHS7, VPS36, TRS130, ARL3, TED1, COS5,
ERD2, ERV29, PEF1, RCY1, SEC15, TRS33, VPS60, RHB1, VPS501, SED4, GET2, SEC24, ERV41, YPP1, VPS13, RER2, DSL1, ATG20, SWH1, CDC48, GOS1, VPS20, VPS16, TIP20, RET2,
SNF7, MVP1, CHS6, YKL091C, YPT10, BCH2, GTR1, VPS38, SNA2, VTA1, TRS20, SNX3, ERP2, ERP6, AVL9, VPS15, VPS30, YNR066C, COS8, SSA1, CHS5, CSR1, USE1, SRN2, VPS25,
COS3, CDC31, BCH1, VPS68, LAA2, EMP46, VPS21, SEC10, TRS65, YHL017W, HES1, SEC13, GYL1, BET3, VPS29, VPS52, COS2, MYO3, SEC31, GTR2, ERV25, DOA4, COG2, YOL107W, PEP8,
VPS55, ERP4, AGE1, MST27, STT4, SEC18, SYN8, PHO86, VTH2, NEO1, SLY41, PKH1, DRS2, KTR6, VPS4, SEC16, ERD1, PDR17, ERV46, BRO1, UBX3, OSH7, COG8, TRE2, VPS34,
RIC1, COG1, SNA3, MYO5, EMP47, COG5, MUK1, RSP5, TRX1, YAP1801, GEA1, RUD3, TRE1, LAA1, DID4, EMP24, MSB3, UIP5, SEC12, YOS1, AGE2, ENT5, CEX1, RTT10, SEC14,
VPS27, MVB12, SWA2, PEP7, SLM2, EXO70, SRO7, SFB2, YPT6, SFB3, TRS85, YIP3, COG6, SEC5, COG4, SEC28, SNX41, YAP1802, GET3, END3, VPS74, RER1, SYS1, COG3, DSS4,
OSH2, SFH5, SNF8, BUD7, SNX4, VPS54, LTV1, EAR1, GLO3, TCA17, COS9, DID2, SVP26, ANY1, YIF1, ATG18, VPS35, SOP4, CDC50, RAV1, SMY2, COS10, TDA3, YHC3, TRS120,
ELO3, BUG1, VPS17, SEC4, SEC2, SEC23, NPL3, NPL4, MEH1, COS4, HSE1, SEC22, TRS31, IRS4, OSH3, BTN2, SEC7, YPT1, COS12, SEC20, MIL1, CDC28, OSH6, GCS1, PTM1,
KES1, EMP70, BET4, NEL1, PAN1, MON2, SEC6, SLM4

Identifier: GO:0016192
Synonyms: vesicle transport; vesicular transport
Parent terms: is a transport; is a cellular process
Child terms with annotated genes: exocytosis (37); receptor-mediated endocytosis (15); vesicle budding from membrane (34); vesicle fusion (41); endosome to lysosome transport (1); endosomal transport (128); vesicle cargo loading (10); SNARE complex disassembly (3); late endosome to vacuole transport (64); Golgi vesicle transport (211); multivesicular body sorting pathway (58); vesicle uncoating (2); vesicle-mediated transport to the plasma membrane (57)
